microRNA set: Fgfrl1
Species: Homo sapiens
Database: miEAA, miRTarBase mature

microRNAs (1):
hsa-miR-210-3p
